Organism: Homo sapiens
Source: Harmonizome dataset HPO Gene-Disease Associations
Set type: phenotype
Association: gene-phenotype associations by mapping disease genes to disease phenotypes
Measurement: association by data aggregation

Genes (287):
ABCC6, ACP5, ACVRL1, ADA2, ADAM17, ADAMTS2, AGA, AGXT, AIP, AKT1, AKT3, ALAS2, ALDH18A1, ALDH3A2, ANKRD26, ANTXR1, ANTXR2, AP1S1, APOE, ARHGAP31, ARID1A, ARID1B, ARMC5, ARVCF, ATM,
ATP2C1, ATP7A, ATR, ATRX, BLM, BLOC1S3, BMPR2, C2, C4A, CASP10, CAV1, CBS, CCM2, CCN2, CCR6, CD19, CD81, CDSN, CHST14, CLCN7, COL1A1, COL1A2, COL3A1, COL5A1, COL5A2,
COMT, CR2, CTC1, CTLA4, CTSA, CYBA, CYBB, CYLD, DDB2, DDX11, DHCR7, DKC1, DOCK6, DPM1, DSG4, DTNBP1, ELOVL4, ENG, EOGT, ERCC2, ERCC6, ETHE1, F12, F13A1, F13B,
F2, F5, F8, FANCA, FANCC, FANCD2, FANCE, FAS, FASLG, FECH, FERMT1, FERMT3, FKBP14, FTO, FUCA1, GABRD, GATA1, GATA2, GBA1, GDF2, GFI1B, GGCX, GJB2, GJB3, GJB4,
GJB6, GLA, GLB1, GNAQ, GNAS, GP1BA, GP1BB, GP6, GP9, GUCY1A1, HBA1, HBA2, HDAC8, HFE, HIRA, HLA-DPB1, HLA-DQB1, HLA-DRB1, HOXA11, HPS1, HPS5, ICOS, IKBKG, IL36RN, IRF5,
ITGA2, ITGA2B, ITGB3, JAK2, KCNAB2, KIAA0319L, KIT, KLLN, KRT1, KRT10, KRT14, KRT5, LBR, LIG4, LMNA, LRBA, LYST, MANBA, MASP1, MASTL, MBTPS2, MPL, MS4A1, MT-CO1, MT-CO2,
MT-CO3, MT-ND1, MT-ND4, MT-ND5, MT-ND6, MT-TF, MT-TH, MT-TL1, MT-TQ, MT-TS1, MT-TS2, MT-TW, MTAP, MVK, MYD88, MYH9, NAGA, NBEAL2, NCF1, NCF2, NCF4, NFIX, NFKB2, NHP2, NIPBL,
NLRP12, NLRP3, NOD2, NOP10, NOTCH1, NOTCH3, NSUN2, OCLN, P2RY12, PCNA, PDE11A, PDGFB, PDGFRA, PDGFRB, PDSS1, PEPD, PIGT, PIK3CA, PLAU, PLCG2, PLEC, PLOD1, PLOD3, POLD1, POLE,
POLH, PORCN, PPARG, PPP1R3A, PRDM16, PRDM5, PRKACA, PRKAR1A, PRKCD, PROC, PROS1, PRTN3, PSMB8, PTDSS1, PTEN, PTPN22, RAB27A, RAB40AL, RAD21, RASA1, RBPJ, RECQL4, RIN2, RPS6KA3, RTEL1,
RUNX1, SAT1, SCARB2, SDHB, SDHC, SDHD, SERPINF2, SERPING1, SETX, SF3B4, SKI, SLC20A2, SLC2A10, SLC37A4, SLC39A13, SLURP1, SMAD3, SMAD4, SMARCA4, SMARCB1, SMARCE1, SMC1A, SMC3, SNX10, SOX11,
SOX18, SPINK5, STIM1, STING1, TALDO1, TBX1, TBXAS1, TCIRG1, TERC, TERT, TET2, TGFB2, TGM5, TINF2, TMC6, TMC8, TNFRSF13B, TNFRSF13C, TNFRSF1A, TNFSF11, TNFSF12, TNXB, TREX1, UFD1, USB1,
UVSSA, VHL, VWF, WAS, WIPF1, WNT10A, WRAP53, WRN, XPA, XPC, ZMPSTE24, ZNF469

Gene set: vascular skin abnormality
Link: http://compbio.charite.de/hpoweb/showterm?id=HP:0011276
